chromosomal disease
Danio rerio, Alliance of Genome Resources disease annotations

A genetic disease that has material basis in extra, missing, or re-arranged chromosomes.

Identifier: DOID:0080014
Synonyms: Autosomal Chromosome Disorder; autosomal chromosome disorders; Chromosomal Disorder; chromosomal disorders; Chromosome Abnormality Disorder; Chromosome Abnormality Disorders
Parent terms: is a genetic disease; is a Congenital Abnormalities
Child terms with annotated genes: chromosomal duplication syndrome (72); autosomal dominant intellectual developmental disorder type FRA12A (2); mosaic variegated aneuploidy syndrome (8); Sotos syndrome (3); deafness, dystonia, and cerebral hypomyelination (1); Cornelia de Lange syndrome (13); Prader-Willi syndrome (8); Silver-Russell syndrome (6); branchiootorenal syndrome (9); Angelman syndrome (3); holoprosencephaly (30); Beckwith-Wiedemann syndrome (5); Sex Chromosome Disorders (24); Chromosome Deletion (195)
Further genes annotated only to more specific terms: 366
Evidence codes: IEA electronic annotation

Associated genes (2):
- shank3a (SH3 and multiple ankyrin repeat domains 3a): implicated via orthology, IEA based on SHANK3 (Hsa)
- shank3b (SH3 and multiple ankyrin repeat domains 3b): implicated via orthology, IEA based on SHANK3 (Hsa)
